Organism: Bos taurus
Source: Gene Ontology annotations
Aspect: biological process
Evidence codes: IEA electronic annotation

Genes annotated directly (1):
- NIPBL (NIPBL cohesin loading factor): involved in, IEA

GO term: external genitalia morphogenesis
The process in which the anatomical structures of the external genitalia are generated and organized. The external genitalia are the outer sex organs, such as the penis or vulva in mammals.
Identifier: GO:0035261
Parent terms: is a genitalia morphogenesis
